axon guidance
Sus scrofa, Gene Ontology annotations

The chemotaxis process that directs the migration of an axon growth cone to a specific target site in response to a combination of attractive and repulsive cues.

Identifier: GO:0007411
Synonyms: axon pathfinding
Parent terms: is a neuron projection guidance; part of axonogenesis
Child terms with annotated genes: motor neuron axon guidance (16); axon choice point recognition (4); corticospinal neuron axon guidance (1); corticospinal neuron axon guidance through spinal cord (1); retinal ganglion cell axon guidance (5); anterior/posterior axon guidance (1); dopaminergic neuron axon guidance (3); serotonergic neuron axon guidance (3); axon extension involved in axon guidance (6); chemoattraction of axon (1); chemorepulsion of axon (2); commissural neuron axon guidance (9); sensory neuron axon guidance (2); sympathetic neuron axon guidance (4)
Aspect: biological process
Evidence codes: IBA biological aspect of ancestor; IEA electronic annotation

Genes annotated directly (3):
- NRP1 (neuropilin 1): involved in, IEA; IBA
- NRP2 (neuropilin 2): involved in, IEA; IBA
- DRAXIN (dorsal inhibitory axon guidance protein): involved in, IEA; IBA

Genes annotated directly: involved in, IBA (75):
- ARHGEF25 (Rho guanine nucleotide exchange factor 25)
- BOC (BOC cell adhesion associated, oncogene regulated)
- CDK5R2 (cyclin dependent kinase 5 regulatory subunit 2)
- CHL1 (cell adhesion molecule L1 like)
- CNTN1 (contactin 1)
- CNTN4 (contactin 4)
- CNTN5 (contactin 5)
- CNTN6 (contactin 6)
- CXCL12 (C-X-C motif chemokine ligand 12)
- CYFIP2 (cytoplasmic FMR1 interacting protein 2)
- DAG1 (dystroglycan 1)
- DCC (DCC netrin 1 receptor)
- DSCAML1 (DS cell adhesion molecule like 1)
- EFNA1 (ephrin A1)
- EFNA2 (ephrin A2)
- EFNA3 (ephrin A3)
- EFNA4 (ephrin A4)
- EFNA5 (ephrin A5)
- EFNB1 (ephrin B1)
- EFNB2 (ephrin B2)
- EPHA10 (EPH receptor A10)
- EPHA4 (EPH receptor A4)
- EPHA5 (EPH receptor A5)
- EPHA6 (EPH receptor A6)
- EPHA7 (EPH receptor A7)
- EPHB1 (EPH receptor B1)
- EPHB2 (EPH receptor B2)
- EPHB3 (EPH receptor B3)
- EPHB6 (EPH receptor B6)
- EVL (Enah/Vasp-like)
- LAMA1 (laminin subunit alpha 1)
- LAMA2 (laminin subunit alpha 2)
- LAMA5 (laminin subunit alpha 5)
- LAMB1 (laminin subunit beta 1)
- LAMB2 (laminin subunit beta 2)
- LAMB3 (laminin subunit beta 3)
- LAMB4 (laminin subunit beta 4)
- LAMC1 (laminin subunit gamma 1)
- LAMC2 (laminin subunit gamma 2)
- LAMC3 (laminin subunit gamma 3)
- MEGF9 (multiple EGF like domains 9)
- MYCBP2 (MYC binding protein 2)
- MYOT (myotilin)
- NEO1 (neogenin 1)
- NEXN (nexilin F-actin binding protein)
- NFASC (neurofascin)
- NRCAM (neuronal cell adhesion molecule)
- NTN4 (netrin 4)
- PAPLN (papilin, proteoglycan like sulfated glycoprotein)
- PLXNA4 (plexin A4)
- PPP1R8 (protein phosphatase 1 regulatory subunit 8)
- PTPRV (protein tyrosine phosphatase receptor type V)
- RIC1 (RIC1 homolog, RAB6A GEF complex partner 1)
- SEMA3B (semaphorin 3B)
- SEMA3D (semaphorin 3D)
- SEMA3E (semaphorin 3E)
- SEMA3F (semaphorin 3F)
- SEMA3G (semaphorin 3G)
- SEMA4A (semaphorin 4A)
- SEMA4B (semaphorin 4B)
- SEMA4C (semaphorin 4C)
- SEMA4D (semaphorin 4D)
- SEMA4G (semaphorin 4G)
- SEMA5A (semaphorin 5A)
- SEMA5B (semaphorin 5B)
- SEMA6A (semaphorin 6A)
- SEMA7A (semaphorin 7A)
- TENM1 (teneurin transmembrane protein 1)
- TENM2 (teneurin transmembrane protein 2)
- TENM3 (teneurin transmembrane protein 3)
- TENM4 (teneurin transmembrane protein 4)
- TRIO (trio Rho guanine nucleotide exchange factor)
- UNC5C (unc-5 netrin receptor C)
- UNC5D (unc-5 netrin receptor D)
- VASP (vasodilator stimulated phosphoprotein)

Genes annotated directly: involved in, IBA; IEA (8):
CDK5R1 DSCAM PTPRO SEMA3C SEMA6B SLIT1 SLIT3 TUBB3

Genes annotated directly: involved in, IEA (19):
ARHGAP35, CDC25C, CSF1R, ECE1, EDN1, EDNRA, EPHA8, FLRT3, HMCN2, L1CAM, LGI1, NCAM1, OTX2, PTK7, ROBO1, SEMA3A, SLIT2, USP33, WNT5A

Further genes annotated to more specific terms (22):
- ADAM17 (ADAM metallopeptidase domain 17)
- APP (amyloid beta precursor protein)
- ARK2C (arkadia (RNF111) C-terminal like ring finger ubiquitin ligase 2C)
- CHN1 (chimerin 1)
- FZD3 (frizzled class receptor 3)
- GDNF (glial cell derived neurotrophic factor)
- KIF5C (kinesin family member 5C)
- LHX1 (LIM homeobox 1)
- NELL2 (neural EGFL like 2)
- NFIB (nuclear factor I B)
- NTN1 (netrin 1)
- NTN3 (netrin 3)
- NTN5 (netrin 5)
- PLXNA3 (plexin A3)
- PTPRM (protein tyrosine phosphatase receptor type M)
- RAC3 (Rac family small GTPase 3)
- ROBO2 (roundabout guidance receptor 2)
- ROBO3 (roundabout guidance receptor 3)
- SMO (smoothened, frizzled class receptor)
- UNC5B (unc-5 netrin receptor B)
- VANGL2 (VANGL planar cell polarity protein 2)
- VEGFA (vascular endothelial growth factor A)
